Organism: Homo sapiens
Source: ChEA3 tissue library, innate immunity
Content: genes co-expressed with the factor in samples of this tissue

Co-expressed genes (300):
OLA1, CBX2, RP11-797H7.1, PARP1, TOMM20, NSD2, SUPT16H, MYO6, PRKDC, HNRNPU, CENPF, ADNP, GLRB, VIRMA, RAD21, MFAP3L, SMARCC1, ARHGAP11A, ANP32A, TCF12, ELOVL6, XPOT, CACNB1, RPL7L1, CSNK2A1,
ACACA, HSP90AB1, EPRS1, STAU2, LIX1L, SMC4, ZNF664, HSPD1, TAF1, CKAP5, SSRP1, SHISA7, AARS1, CIT, SMC2, CSPP1, PABPC1, NKAIN2, ZC3H11A, BAZ1B, SRPK1, PTMA, DLX1, LRRC20, GPAM,
HNRNPA1, IPO5, CCDC136, HPS4, ESYT2, TOP2B, TPR, MLEC, GPSM2, ANO4, HNRNPD, SMC1A, PPM1E, ODF2, GTF2I, UBR5, PCBP2, XPO1, ZHX3, CCNB1IP1, STXBP5L, CCDC14, LUC7L2, STMN1, UNC119B,
THNSL1, PHF10, GAS2, CAND1, DKKL1, PKP4, GNAS, NNT, HAUS6, AHCTF1, YBX1, XK, WASF1, PUM2, PTCH1, MEIS1, EPHB4, KIF15, DROSHA, RAB3GAP2, SDK2, AKAP1, FOXP2, ARHGAP19, MGAT3,
ASIC2, RAPGEF5, IRX3, RPRD1A, LMO1, ZNHIT6, CDK6, NCAPG2, CBX3, RP11-152F13.13, ANP32E, HMGB1, RFX7, DIPK1C, SF3B2, AFF2, IPO9, NUCKS1, USP13, MNX1, ADAM22, ADGRA3, CBX5, ZNF146, PCDHGC3,
ANKRD28, INSM1, SERBP1, TPM2, SYNCRIP, SLC25A23, SACS, METAP1D, ILDR2, NPTXR, TBX10, DUSP5P1, EIF4B, PPP3R1, ILF3, NXPH1, KLHL4, MIB1, ATRNL1, PAICS, RHPN2, SNRNP200, UNC79, EHBP1, RP11-810K23.10,
MDC1, SET, TASOR, PHF3, TIGD4, ERLIN2, EEF2, HNRNPA2B1, CHML, LARP1, WDR3, ZNF638, SMC3, C9orf40, ALDH18A1, RAB27B, SSX2IP, HES6, ROCK2, TUBA1B, COPG2, NONO, ATXN7L3B, HMGCR, LRP8,
PRC1, EIF4EBP2, SETD2, PTPRK, DYNLL2, FOXJ3, UBE2O, LRRC3B, SRSF1, EIF4G3, ZKSCAN1, NUP133, ATAD2, PFKM, NPM1, SPATA31F1, HBS1L, PANK1, SLC10A5, KCNQ3, HERC2, CEP170, ZFR, CSPG4P10, ANP32B,
PHF14, HP1BP3, PDK1, SEC63, STARD9, MKLN1, KLC4, PTGES3, ZMYM3, LRP11, PPFIA3, HNRNPA3, DONSON, HEATR1, YWHAZ, TNPO2, FBXW8, B4GALNT1, ALG1L9P, VPS13A, GPHN, SMARCA4, PSAT1, RFC1, EHMT2,
PTPN11, UST, C2CD5, TKTL1, CDK2AP1, BHLHE23, TPX2, MATR3, TCFL5, PAN2, USP7, HACD3, COPS2, DLGAP5, LDHB, SOCS7, GKAP1, KDM1A, TARDBP, MBTPS1, ONECUT2, AR, LARS1, HLTF, GPR179,
CMTM4, USP49, RP11-382B18.5, KCTD3, RP11-603J24.9, DYNC2H1, ASS1, TOP2A, USP31, IREB2, FDFT1, DHFR, TMEM231, PIP4K2B, PNN, CENPV, GRIK3, ATP8B2, ACLY, NASP, DPF3, UBA2, WDR27, DENR, TIMELESS,
GABRA1, DAAM1, FXR1, EFNB1, YLPM1, CAPRIN1, NFATC4, ZNF318, BPNT2, SGIP1, TSPAN18, OR7E7P, HNRNPR, UPF2, DCTN5, ETV4, COXFA4L2, AC126365.1, NPEPPS, PRKAB2, LSM14B, PAQR6, CAPRIN2, PRRC2B, STK39

Transcription factor: ARID3C (AT-rich interaction domain 3C)
